# Ragulator complex (LAMTOR)

Organism: Drosophila melanogaster
Source: FlyBase gene groups

Members (5):
Lamtor1, Lamtor2, Lamtor3, Lamtor4, Lamtor5

Identifier: FBgg0001685
Parent terms: subgroup of Ras superfamily guanine nucleotide exchange factors (RAS-SF-GEF)
